# GOBP_DEOXYRIBONUCLEOSIDE_TRIPHOSPHATE_BIOSYNTHETIC_PROCESS

Organism: Mus musculus
Source: MSigDB 2026.2.Mm, GO biological process

deoxyribonucleoside triphosphate biosynthetic process

Members (7):
Adk, Cdadc1, Cmpk2, Dtymk, Nme3, Tbpl1, Tyms

Exact source: GO:0009202
